Gene set: col4a3
Organism: Homo sapiens
Source: Harmonizome dataset GeneRIF Biological Term Annotations
Set type: biological term
Association: gene-biological term associations from literature-supported statements describing functions of genes
Measurement: association by literature curation
collagen, type IV, alpha 3 (Goodpasture antigen). Type IV collagen, the major structural component of basement membranes, is a multimeric protein composed of 3 alpha subunits. These subunits are encoded by 6 different genes, alpha 1 through alpha 6, each of which can form a triple helix structure with 2 other subunits to form type IV collagen. This gene encodes alpha 3. In the Goodpasture syndrome, autoantibodies bind to the collagen molecules in the basement membranes of alveoli and glomeruli. The epitopes that elicit these autoantibodies are localized largely to the non-collagenous C-terminal domain of the protein. A specific kinase phosphorylates amino acids in this same C-terminal region and the expression of this kinase is upregulated during pathogenesis. This gene is also linked to an autosomal recessive form of Alport syndrome. The mutations contributing to this syndrome are also located within the exons that encode this C-terminal region. Like the other members of the type IV collagen gene family, this gene is organized in a head-to-head conformation with another type IV collagen gene so that each gene pair shares a common promoter. [provided by RefSeq, Jun 2010] (NCBI Entrez Gene Database, 1285)

Genes (5):
COL4A3 ZEB1 COL4A5 CERT1 COL4A4
